Organism: Homo sapiens
Source: Harmonizome dataset PFOCR Pathway Figure Associations 2024
Set type: pathway
Association: protein-pathway associations extracted from figures in published literature
Measurement: association by literature curation

Genes (10):
CELF2, EIF4EBP1, FTH1, FYN, GPX4, MT1G, MTOR, NQO1, PTEN, SLC7A11

Gene list: PMC10500222__F2
CELF2 affects ferroptosis through the PI3K/AKT signalling pathway (Pathway Figure Optical Character Recognition, )
Study: PMC10500222
Link: https://pfocr.wikipathways.org/figures/PMC10500222__F2.html
